Ubiquitin activating enzymes (UBAE)
Drosophila melanogaster, FlyBase gene groups

Identifier: FBgg0001227
Parent terms: subgroup of E1 ubiquitin-like activating enzymes (E1)

Members (2):
- Taf1 (TBP-associated factor 1)
- Uba1 (Ubiquitin activating enzyme 1)
